Gene set: Prolonged QT Interval (MP:0003233)
Species: Mus musculus
Database: Enrichr library KOMP2 Mouse Phenotypes 2022
Set type: genes associated with a phenotype
Resource: https://www.mousephenotype.org/

Genes (18):
Atp13a3, Cap2, Cct3, Clcf1, Col6a3, Dennd5b, Gatm, Iah1, Klf16, Klhl29, Pla2g10, Rxfp2, Sh3tc1, Ssh2, Sun5, Tmem60, Vdac3, Ypel2
